Organism: Saccharomyces cerevisiae S288C
Source: Gene Ontology annotations
Aspect: biological process
Evidence codes: IEA electronic annotation; IMP mutant phenotype

Genes annotated directly (3):
- AFR1 (Afr1p): involved in, IMP PMID:18552279
- MF(ALPHA)1 (Mf(Alpha)1p): involved in, IEA
- MF(ALPHA)2 (Mf(Alpha)2p): involved in, IEA

GO term: mating
The pairwise union of individuals for the purpose of sexual reproduction, ultimately resulting in the formation of zygotes.
Identifier: GO:0007618
Parent terms: is a multi-organism reproductive process; part of sexual reproduction
